Gene set: PMC7538956-41467 2020 18817 MOESM1 ESM.docx-15-P53 Pathway Gene Set 1 TP53
Species: Homo sapiens
Database: Enrichr library Rummagene transcription factors
Study: PMC7538956
Set type: gene sets mined from supplementary tables of open-access papers
Resource: https://rummagene.com/

Genes (25):
CCP110 CD81 CD82 CDH13 CDK5R1 CDKN1A CDKN2A CDKN2AIP CDKN2B CEBPA CGRRF1 CLCA2 CSRNP2 CTSD CTSF CYFIP2 DCXR DDB2 DDIT3 DDIT4 DEF6 DGKA DNTTIP2 DRAM1 EI24
